# skeletal joint primordium

Organism: Mus musculus
Source: Alliance of Genome Resources curated wild-type expression
Aspect: anatomical structure

Genes expressed here (1):
- Shox2 (SHOX homeobox 2): (TS21, RNA in situ) PMID:41253813

Further genes annotated to more specific terms (73):
Arsi Skil Timp2 Fkbp11 Trps1 Col2a1 Scx Hoxa11 Tgfbi Egr1 Dcx Foxp1 Lmx1b Gdf6 Hoxc10 Gli1 Tspan15 Bin1 Acan Adamts15 Cilp Sfrp2 Robo1 Dkk3 Nefl
Wnt9a Pax1 Mmp14 Sulf2 Socs2 Igfbp3 Osr1 Stc1 Foxp2 Igf1 Fgf18 Col1a1 Tnc Gdf5 Comp Rspo2 Hoxd9 Rgs5 Col22a1 Chrd Sulf1 Ptn Pax3 Nherf1 Igf1r
Laptm5 Cilp2 Igfbp2 Nfatc1 Erg Gsc Rtl3 Lox Arsj Rarg Tpi1 Selenop Snorc Osr2 Osmr Enpp2 Vasn Gli2 Dpt Matn1 Cd44 Thbs2 Mink1

Identifier: EMAPA:38172
Parent terms: part of articular system
Child terms with annotated genes: temporo-mandibular joint primordium (5); limb joint primordium (68)
